ZNF594 (zinc finger protein 594)
Homo sapiens, ChEA3, Enrichr query co-occurrence library

Content: the 300 genes that most often appear with the factor in gene lists submitted for enrichment analysis

Co-occurring genes (299):
EGR1, ZNF780B, BHLHE40, ZFP14, ZNF493, COLEC11, DDIT4, HOOK2, ZNF302, SERPINB8, LRIG1, ZNF91, AURKB, NCOA3, PDPK1, ZNF345, CHD6, ZNF253, ZNF397, SLC7A11, ZNF232, MELTF, ZNF107, ZNF33B, GNPDA1,
PMAIP1, POPDC1, LCOR, ZNF776, ZNF605, PXDN, ZNF260, ZNF117, PKN1, ZFP62, SMIM29, ZFP3, FZD9, PGF, ZNF43, PRKCSH, DDR2, ZNF292, CELSR1, ZNF234, ZFP90, ZNF248, ZNF772, ZNF711, ZNF680,
PIGU, ADM, IRS2, ZNF607, ZNF700, ZNF544, THBS1, ID3, KLHL24, GDF15, RIGI, ATAD5, NEURL1, ZNF682, KRCC1, ZNF189, DAPK1, RFXAP, ZNF514, ZNF608, MYBL1, DMTF1, ZNF268, TSPYL4, DDIT3,
BAZ2B, BCL11A, BCL6, ZNF33A, ZBED8, ZNF439, HHAT, CHEK2, CADPS2, ZNF606, ZNF572, ARHGAP42, ZNF780A, HOOK1, IFIT2, NREP, ZNF626, POLR1B, XRCC2, ALMS1, XAF1, SOX4, KAT6B, PSD3, ZNF737,
CHML, ZMAT1, KLF6, VEGFA, NEDD4L, HELLS, ZNF226, SAMD9, ID1, LPAR1, MAT2A, FOS, ZNF14, FAM111B, CREBRF, CDKN1A, PBX1, TRIM2, TXNIP, DPYSL2, ZNF573, EFNA2, ZFP82, ZNF546, ZNF239,
TP53INP1, CENPE, IFIT1, ZNF37A, ZNF845, BCL2, CCNG2, MTCL1, ZNF551, ZNF431, NIBAN1, QSER1, UBN2, WDR5B, ZNF678, ZNF470, DST, TET2, ASNS, TMOD2, ITGB8, PLK2, DDX17, ZNF791, ZNF793,
ZNF681, ZDBF2, CITED2, SLC16A6, ZNF254, ZNF320, ASPM, KIF5C, RFX3, ZFP69B, ZNF763, CXCR4, PCDHB16, WSB1, KMT2A, AHNAK, ATF3, CXCL10, ZNF721, NBEA, NFIA, SYTL2, SLFN5, WDR35, NRIP1,
ZNF480, ZNF507, ZNF429, MDM4, CASP8AP2, ABCB1, IFIT3, EPRS1, NR2F2, ZNF441, ZNF181, PHF3, CPA4, HERC5, ZFHX3, ATM, MYH10, ALDH5A1, ZNF566, ZNF667, ZNF529, STAT1, CHD9, SIRT1, E2F7,
FADS1, ANKRD12, ZNF300, ZNF518A, KLF12, PLPPR3, PTPRS, SAMD9L, SGK1, ZNF175, ZNF585B, ZNF718, ZNF616, ZNF519, CENPF, DUSP4, MYO5C, JMY, MSH2, PPP1R10, ZNF420, ZNF615, ZNF135, RIMKLB, ZFP30,
RORA, RHOB, KHDC4, ZNF141, ZKSCAN1, RIPOR2, AP1S3, HNRNPU, ZC3H6, BRCA2, SLC2A3, EFNB2, SORL1, MRPL36, TNRC6B, ZNF382, ZNF708, ZNF577, ZNF610, HECA, TTC14, ANKRD50, RBAK, ZNF112, ZNF235,
RNF213, ZNF557, ZNF506, ZNF83, TGFB2, DDOST, TOP2A, TC2N, ASXL2, TIGD7, PGAP1, ARID5B, BPTF, MBTD1, ST3GAL1, SENP7, ZNF322P1, MAP1B, RSRP1, IFI44L, RPS6KA5, SERPINE1, DHX15, IFIH1, PDE7A,
FRY, NAPEPLD, PMEPA1, OSER1, MYLIP, ZFP36L2, SLC26A2, ZNF37BP, ZNF417, CHAF1B, NABP1, ABCA1, PNISR, DENND5B, PRSS23, DLEC1, SRCAP, DUSP5, KIF20B, ZNF121, ZNF738, ZNF844, ITM2C, SGK3
